Transport of Mature Transcript to Cytoplasm
Homo sapiens, Harmonizome dataset Reactome Pathways 2014

Link: http://www.reactome.org/PathwayBrowser/#/R-HSA-72202
Set type: pathway

Genes (54):
NUP93, SRRM1, SRSF7, NCBP1, CPSF2, RNPS1, SEH1L, NXF1, NUP42, NUP107, SLBP, U2AF2, NUP54, NUP214, CDC40, NUP43, SRSF1, NUP153, POM121, SRSF2, SRSF5, SRSF3, SRSF9, NUP155, NUP188,
AAAS, SRSF11, SRSF6, NUP210, RAE1, NUP50, CPSF1, NUP37, NUP133, NUP205, NUP62, NCBP2, DHX38, NUP160, MAGOH, RANBP2, ALYREF, CPSF3, NUP35, NUP58, NUP98, RBM8A, NUP88, UPF3B, EIF4E,
SRSF4, U2AF1, TPR, NUP85
